Organism: Rattus norvegicus
Source: miEAA, RNALocate precursor

microRNAs (1):
rno-mir-338

microRNA set: Cytosol
